microRNA set: omegasome (GO:1990462)
Species: Homo sapiens
Database: miEAA, GO Annotations indirect mature

microRNAs (18):
- hsa-let-7a-5p
- hsa-miR-125b-5p
- hsa-miR-190a-5p
- hsa-miR-190b-5p
- hsa-miR-218-5p
- hsa-miR-3161
- hsa-miR-335-5p
- hsa-miR-3689a-5p
- hsa-miR-3689b-5p
- hsa-miR-3689e
- hsa-miR-3689f
- hsa-miR-4712-3p
- hsa-miR-539-5p
- hsa-miR-548u
- hsa-miR-599
- hsa-miR-7161-5p
- hsa-miR-8070
- hsa-miR-8087
